Colpocephaly
Homo sapiens, Human Phenotype Ontology gene annotations

Colpocephaly is an anatomic finding in the brain manifested by occipital horns that are disproportionately enlarged in comparison with other parts of the lateral ventricles.

Identifier: HP:0030048
Parent terms: is a Abnormal lateral ventricle morphology

Genes with this phenotype in their diseases (41):
- ACBD6 (acyl-CoA binding domain containing 6): neurodevelopmental disorder with progressive movement abnormalities (OMIM:620785, 1/45)
- ANKRD11 (ankyrin repeat domain 11): 16q24.3 microdeletion syndrome (ORPHA:261250, frequent)
- ARSI (arylsulfatase family member I): Autosomal recessive spastic paraplegia type 66 (ORPHA:401815, frequent)
- COL4A2 (collagen type IV alpha 2 chain): autosomal recessive brain small vessel disease 2B (OMIM:621414, 2/2)
- COX7B (cytochrome c oxidase subunit 7B): linear skin defects with multiple congenital anomalies 1 (OMIM:309801)
- CSPP1 (centrosome and spindle pole associated protein 1): Joubert syndrome with Jeune asphyxiating thoracic dystrophy (ORPHA:397715, occasional)
- DHCR7 (7-dehydrocholesterol reductase): Smith-Lemli-Opitz syndrome (OMIM:270400, 35/55)
- DHX37 (DEAH-box helicase 37): neurodevelopmental disorder with brain anomalies and with or without vertebral or cardiac anomalies (OMIM:618731, 1/5)
- DNM1 (dynamin 1): developmental and epileptic encephalopathy, 31B (OMIM:620352, 1/2)
- ERMARD (ER membrane associated RNA degradation): 6q terminal deletion syndrome (ORPHA:75857, very frequent)
- ESAM (endothelial cell adhesion molecule): neurodevelopmental disorder with intracranial hemorrhage, seizures, and spasticity (OMIM:620371, 1/1)
- FANCI (FA complementation group I): Fanconi anemia complementation group I (OMIM:609053, 1/3)
- FRA10AC1 (FRA10A associated CGG repeat 1): neurodevelopmental disorder with growth retardation, dysmorphic facies, and corpus callosum abnormalities (OMIM:620113, 1/5)
- GPSM2 (G protein signaling modulator 2): Chudley-McCullough syndrome (ORPHA:314597, very frequent)
- HCCS (holocytochrome c synthase): linear skin defects with multiple congenital anomalies 1 (OMIM:309801)
- HNRNPH1 (heterogeneous nuclear ribonucleoprotein H1): neurodevelopmental disorder with craniofacial dysmorphism and skeletal defects (OMIM:620083, 1/1)
- KAT6B (lysine acetyltransferase 6B): genitopatellar syndrome (OMIM:606170, 4/19)
- KDM1A (lysine demethylase 1A): Palatal anomalies-widely spaced teeth-facial dysmorphism-developmental delay syndrome (ORPHA:477993, occasional)
- KIAA0586 (KIAA0586): Joubert syndrome with Jeune asphyxiating thoracic dystrophy (ORPHA:397715, occasional)
- KIF26A (kinesin family member 26A): cortical dysplasia, complex, with other brain malformations 11 (OMIM:620156, 1/4)
- MPDZ (multiple PDZ domain crumbs cell polarity complex component): hydrocephalus, nonsyndromic, autosomal recessive 2 (OMIM:615219)
- NADK2 (NAD kinase 2, mitochondrial): progressive encephalopathy with leukodystrophy due to DECR deficiency (OMIM:616034, 1/1)
- NCAPG2 (non-SMC condensin II complex subunit G2): Khan-Khan-Katsanis syndrome (OMIM:618460, 1/2)
- NDE1 (nudE neurodevelopment protein 1): lissencephaly 4 (OMIM:614019, 1/3)
- NDUFB11 (NADH:ubiquinone oxidoreductase subunit B11): linear skin defects with multiple congenital anomalies 1 (OMIM:309801)
- NRCAM (neuronal cell adhesion molecule): neurodevelopmental disorder with neuromuscular and skeletal abnormalities (OMIM:619833, 1/9)
- PEX10 (peroxisomal biogenesis factor 10): peroxisome biogenesis disorder 6A (Zellweger) (OMIM:614870)
- PEX2 (peroxisomal biogenesis factor 2): peroxisome biogenesis disorder 5A (Zellweger) (OMIM:614866, 1/4)
- PLXNA1 (plexin A1): Dworschak-Punetha neurodevelopmental syndrome (OMIM:619955, 1/7)
- PPP1R12A (protein phosphatase 1 regulatory subunit 12A): genitourinary and/or brain malformation syndrome (OMIM:618820, 1/12)
- RNU4-2 (RNA, U4 small nuclear 2): neurodevelopmental disorder with hypotonia, brain anomalies, distinctive facies, and absent language (OMIM:620851, 2/10)
- RNU4ATAC (RNA, U4atac small nuclear): microcephalic osteodysplastic primordial dwarfism type I (OMIM:210710, 1/10)
- RPS6KC1 (ribosomal protein S6 kinase C1): neurodevelopmental disorder with spasticity, thin corpus callosum, and decreased brain white matter (OMIM:621460, 1/6)
- SEC31A (SEC31 homolog A, COPII component): neurodevelopmental disorder with spastic quadriplegia, optic atrophy, seizures, and structural brain anomalies (OMIM:618651, 2/2)
- SRPK3 (SRSF protein kinase 3): intellectual developmental disorder, X-linked 114 (OMIM:301134, 2/4)
- STAG2 (STAG2 cohesin complex component): Holoprosencephaly 13, X-linked (OMIM:301043, 1/12)
- TMEM63B (transmembrane protein 63B): developmental and epileptic encephalopathy 118 (OMIM:621250, 2/2)
- TUBA8 (tubulin alpha 8): Polymicrogyria with optic nerve hypoplasia (ORPHA:250972, very frequent)
- WSB2 (WD repeat and SOCS box containing 2): Luo-Agrawal neurodevelopmental syndrome (OMIM:621552, 1/1)
- ZNF148 (zinc finger protein 148): global developmental delay, absent or hypoplastic corpus callosum, and dysmorphic facies (OMIM:617260, 1/4)
- ZNF462 (zinc finger protein 462): Weiss-Kruszka syndrome (OMIM:618619, 1/15)
